Vitiligo
Homo sapiens, Harmonizome dataset HuGE Navigator Gene-Phenotype Associations

A hypersensitivity reaction type II disease that causes depigmentation of patches of skin resulting from loss of function or death of melanoctyes. (Human Disease Ontology, DOID_12306)

Set type: phenotype
Association: gene-phenotype associations by automated GWAS curation
Measurement: genetic association by text-mining

Genes (106):
- ACE (angiotensin I converting enzyme)
- AHR (aryl hydrocarbon receptor)
- AIRE (autoimmune regulator)
- APEX1 (apurinic/apyrimidinic endodeoxyribonuclease 1)
- BACH2 (BACH transcriptional regulator 2)
- C1QTNF6 (C1q and TNF related 6)
- C4A (complement C4A (Chido/Rodgers blood group))
- CASP7 (caspase 7)
- CAT (catalase)
- CCR5 (C-C motif chemokine receptor 5)
- CCR6 (C-C motif chemokine receptor 6)
- CD4 (CD4 molecule)
- CD44 (CD44 molecule (IN blood group))
- CD80 (CD80 molecule)
- CDK5RAP1 (CDK5RAP1 mitochondrial tRNA methylthiotransferase)
- CEP43 (centrosomal protein 43)
- CLEC11A (C-type lectin domain containing 11A)
- CLNK (cytokine dependent hematopoietic cell linker)
- COMT (catechol-O-methyltransferase)
- CORO2A (coronin 2A)
- CRB1 (crumbs cell polarity complex component 1)
- CTLA4 (cytotoxic T-lymphocyte associated protein 4)
- DDR1 (discoidin domain receptor tyrosine kinase 1)
- DNAH5 (dynein axonemal heavy chain 5)
- EDN1 (endothelin 1)
- ESR1 (estrogen receptor 1)
- FAS (Fas cell surface death receptor)
- FASLG (Fas ligand)
- FBXO11 (F-box protein 11)
- FOXD3 (forkhead box D3)
- FOXO3 (forkhead box O3)
- FOXP1 (forkhead box P1)
- FOXP3 (forkhead box P3)
- GSTM1 (glutathione S-transferase mu 1)
- GSTP1 (glutathione S-transferase pi 1)
- GSTT1 (glutathione S-transferase theta 1)
- GZMB (granzyme B)
- HERC2 (HECT and RLD domain containing E3 ubiquitin protein ligase 2)
- HGF (hepatocyte growth factor)
- HLA-A (major histocompatibility complex, class I, A)
- HLA-B (major histocompatibility complex, class I, B)
- HLA-C (major histocompatibility complex, class I, C)
- HLA-DQA1 (major histocompatibility complex, class II, DQ alpha 1)
- HLA-DQB1 (major histocompatibility complex, class II, DQ beta 1)
- HLA-DRB1 (major histocompatibility complex, class II, DR beta 1)
- HLA-DRB4 (major histocompatibility complex, class II, DR beta 4)
- HLA-E (major histocompatibility complex, class I, E)
- HLA-F (major histocompatibility complex, class I, F)
- HLA-G (major histocompatibility complex, class I, G)
- ICA1 (islet cell autoantigen 1)
- IFIH1 (interferon induced with helicase C domain 1)
- IFNE (interferon epsilon)
- IFNG (interferon gamma)
- IKZF4 (IKAROS family zinc finger 4)
- IL10 (interleukin 10)
- IL1RN (interleukin 1 receptor antagonist)
- IL2RA (interleukin 2 receptor subunit alpha)
- IL4 (interleukin 4)
- KIT (KIT proto-oncogene, receptor tyrosine kinase)
- KITLG (KIT ligand)
- LPP (LIM domain containing preferred translocation partner in lipoma)
- LTA (lymphotoxin alpha)
- MBL2 (mannose binding lectin 2)
- MC1R (melanocortin 1 receptor)
- MIR196A1 (microRNA 196a-1)
- MPO (myeloperoxidase)
- MTHFR (methylenetetrahydrofolate reductase)
- MYG1 (MYG1 exonuclease)
- NFE2L2 (NFE2 like bZIP transcription factor 2)
- NLRP1 (NLR family pyrin domain containing 1)
- NOS2 (nitric oxide synthase 2)
- NUDT6 (nudix hydrolase 6)
- OCA2 (OCA2 melanosomal transmembrane protein)
- PARP1 (poly(ADP-ribose) polymerase 1)
- PDE10A (phosphodiesterase 10A)
- PDGFRA (platelet derived growth factor receptor alpha)
- PSMB8 (proteasome 20S subunit beta 8)
- PTGS2 (prostaglandin-endoperoxide synthase 2)
- PTPN22 (protein tyrosine phosphatase non-receptor type 22)
- RAB5B (RAB5B, member RAS oncogene family)
- RERE (arginine-glutamic acid dipeptide repeats)
- RNASET2 (ribonuclease T2)
- RPGRIP1L (RPGRIP1 like)
- SH2B3 (SH2B adaptor protein 3)
- SLA (Src like adaptor)
- SLC44A4 (solute carrier family 44 member 4)
- SMOC2 (SPARC related modular calcium binding 2)
- SOD1 (superoxide dismutase 1)
- SOD2 (superoxide dismutase 2)
- SOD3 (superoxide dismutase 3)
- STAT4 (signal transducer and activator of transcription 4)
- STRN3 (striatin 3)
- TAP1 (transporter 1, ATP binding cassette subfamily B member)
- TGFBR2 (transforming growth factor beta receptor 2)
- TLR2 (toll like receptor 2)
- TLR4 (toll like receptor 4)
- TNF (tumor necrosis factor)
- TOB2 (transducer of ERBB2, 2)
- TSLP (thymic stromal lymphopoietin)
- TXNDC5 (thioredoxin domain containing 5)
- TYR (tyrosinase)
- UBASH3A (ubiquitin associated and SH3 domain containing A)
- UVRAG (UV radiation resistance associated)
- VDR (vitamin D receptor)
- XBP1 (X-box binding protein 1)
- XRCC1 (X-ray repair cross complementing 1)
